Relations of Homo sapiens BAHD1 in MSigDB transcription factor motif sets, through Pathway Commons

BAHD1 has its expression controlled by ATF4; CEBPB; E2F1; EBF2; EGR1; EGR2; EGR4; ELF1; ELF2; GATA1; GCM1; GTF2A1; GTF2A2; GTF3A; HIF1A; HNF1A; ITGAL; KAT2B; LEF1; MAFG; MAZ; MYOD1; NF1; NFE2L1; NHLH1.
BAHD1 has its expression controlled by PAX2; PAX4; PAX5; PCBP1; PITX2; PPARA; REPIN1; RREB1; SMAD4; SP1; TCF3; VDR; ZBTB14; ZIC1.